GO term: cellular response to butyrate
Species: Rattus norvegicus
Database: Gene Ontology annotations
Description: Any process that results in a change in state or activity of a cell (in terms of movement, secretion, enzyme production, gene expression, etc.) as a result of a butyrate stimulus.
Identifier: GO:1903545
Parent terms: is a cellular response to fatty acid; is a response to butyrate
Aspect: biological process
Evidence codes: IEP expression pattern

Genes annotated directly (4):
- Camp (cathelicidin antimicrobial peptide): involved in, IEP PMID:26527065
- Lepr (leptin receptor): involved in, IEP PMID:12928006
- Hspb1 (heat shock protein family B (small) member 1): involved in, IEP PMID:11522747
- Cldn1 (claudin 1): involved in, IEP PMID:22684624
